Organism: Homo sapiens
Source: ChEA3, ARCHS4 co-expression library
Content: the 300 genes whose expression follows the factor's most closely across public RNA-seq samples

Co-expressed genes (300):
MAP6, MAP1B, LHX2, LHX5, STMN2, ZFHX4, TMSB15A, KIF5C, ELAVL4, GPC2, EPHB2, NHLH1, ISLR2, LMX1A, GAP43, CNIH2, GTF2IP1, PHF21B, UNCX, H3-3A, TUBA1A, MTATP8P2, NHLH2, BARHL2, MSANTD3-TMEFF1,
NCALD, DDAH2, AUTS2, TMSB15B, GDAP1L1, FOXA2, CELF5, TMSB10, KIAA0408, ELAVL3, DYNLT2B, UBL5, BASP1, RND2, STMN1, SOX2, STMN4, FZD3, TENM4, EOMES, EMX2, RPL9, CELF4, CCDC167, INSM1,
RPL41, NOVA1, ZC2HC1A, MEX3A, RPL37A, TUBB2B, GPM6A, H4C3, EFS, TCAF1, POU3F3, TBR1, DCC, ZNF428, ZNF738, NDN, HMGN2P4, DRAXIN, EBF3, INA, RPS15AP38, OTX1, NCAM1, STOX2, TPSG1,
BRSK2, ACYP1, DACH1, DPYSL4, NREP, TRH, PBX1, TMEM200B, UPF3B, ELFN1, FAM229B, NKAIN1, FOXG1, HERC2P8, RPS29, CEP41, HERC2P5, CTXN1, FEZF2, RPL34, MARCKSL1, TMEM169, IGDCC3, APC2, CCDC184,
SOX4, TAGLN3, TOX3, ZBTB8A, CCNB3P1, RPAIN, TUBAP2, LRRC49, TCEAL5, MED15P9, HES1, RNFT2, LHX1, CFAP210, IFT22, HSP90AA1, BTBD7P1, TSPAN11, DPYSL5, ARK2C, ZFHX2, ZNF618, DPYSL3, SVBP, ZSCAN18,
CHCHD3, NR2F1, MAGED4B, CCDC177, YPEL1, SANBR, ARX, CACNB3, TCEAL7, POU3F4, MTCO3P12, RPL31, PTPRO, SYT5, DYNC1I2, GPR173, SOX11, ELAVL2, ORC6, KLHL35, FNDC5, KLHDC8B, CRMP1, PCGF2, TMEM200C,
NDUFV3, LENG9, CENPV, LRRIQ1, CHN2, COX7A2, SOX12, COX7C, MIDN, DPCD, MID1, NOVA2, POU2F2, TEKT2, SSBP3, MATCAP1, MSX1, TTC3, DTX3, SBK1, PTH2, ARL3, ZNF536, JPT1, LEMD1,
SORCS2, COXFA4, TMEM121B, SOX21, DALRD3, CCNI, RSPO3, ST8SIA2, NBEAL1, RPL17P25, TSPAN18, ZNF503, RUFY3, RPL6P2, CCDC181, GPR153, ID4, NDUFA3, NPAS3, CDH2, CUTA, GJC1, ZNF506, RBP1, CHD7,
ATP5MC2, MAP2, CSRP2, VANGL2, RPL35A, LINGO1, ZNF462, GNG3, CASTOR3P, MORN4, SERF1B, UBE2QL1, RPL6, HNRNPA1P40, UCHL1, SRP14, GDF11, COMMD6, CHST8, ATP6V1G2, MPP3, RPL36A, CXXC4, OXA1L, COX6C,
ROMO1, FAM161A, NKAIN4, MIR1915HG, CCDC112, JAKMIP2, SEZ6L2, SLIT1, CNTNAP2, RSRC2, SINHCAFP3, BEX3, GLI3, SRGAP3, DRC5, CCNO, KIAA1549, RPS27, PAK3, GALNT8, BEX1, RSF1, ZNF48, OTX2, SAMD8,
SLC51A, GNG8, GDF1, MEX3B, PTMA, SLC9A4, EN2, ELOB, DNAAF4, BEX2, RPL17P37, LUC7L3, GLRA2, GAREM2, CCDC34, PCBP4, NSG1, EGFL8, WDR1, SRSF12, MEX3D, FAXC, MYT1, MARCKS, COX6B1,
SCHIP1, MLLT11, WNT7B, ACVR2B, PURG, ADGRL3, ANKRD36BP1, MYEF2, ANXA11, NACAD, PET100, ZNF431, MAGI2, KCTD1, RPS24, CCDC88A, GAL3ST4, KIF3A, KLHL23, FAM227A, HSP90AA2P, RPL36, KLHDC8A, COL4A6, KIF21A

Transcription factor: DMRTA2 (DMRT like family A2)
